Organism: Drosophila melanogaster
Source: Alliance of Genome Resources curated wild-type expression

Genes expressed here (20):
- Rab1 (Rab1): (pupal stage P7, in situ reporter) PMID:22844416; (third instar larval stage, in situ reporter) PMID:22844416; 1 more
- Rab10 (Rab10): (third instar larval stage, in situ reporter) PMID:22844416; (pupal stage P6, in situ reporter) PMID:22844416; 1 more
- Rab11 (Rab11): (pupal stage P7, in situ reporter) PMID:22844416; (pupal stage P6, in situ reporter) PMID:22844416; 1 more
- Rab14 (Rab14): (pupal stage P6, in situ reporter) PMID:22844416; (pupal stage P7, in situ reporter) PMID:22844416; 1 more
- Rab18 (Rab18): (pupal stage P6, in situ reporter) PMID:22844416; (pupal stage P7, in situ reporter) PMID:22844416; 1 more
- Rab19 (Rab19): (pupal stage P7, in situ reporter) PMID:22844416; (pupal stage P6, in situ reporter) PMID:22844416
- Rab2 (Rab2): (pupal stage P7, in situ reporter) PMID:22844416; (third instar larval stage, in situ reporter) PMID:22844416; 1 more
- Rab21 (Rab21): (pupal stage P6, in situ reporter) PMID:22844416; (third instar larval stage, in situ reporter) PMID:22844416; 1 more
- Rab23 (Rab23): (third instar larval stage, in situ reporter) PMID:22844416
- Rab30 (Rab30): (third instar larval stage, in situ reporter) PMID:22844416
- Rab35 (Rab35): (pupal stage P7, in situ reporter) PMID:22844416; (third instar larval stage, in situ reporter) PMID:22844416; 1 more
- Rab39 (Rab39): (pupal stage P6, in situ reporter) PMID:22844416; (third instar larval stage, in situ reporter) PMID:22844416; 1 more
- Rab4 (Rab4): (pupal stage P6, in situ reporter) PMID:22844416; (pupal stage P7, in situ reporter) PMID:22844416; 1 more
- Rab5 (Rab5): (third instar larval stage, in situ reporter) PMID:22844416; (pupal stage P6, in situ reporter) PMID:22844416; 1 more
- Rab6 (Rab6): (pupal stage P7, in situ reporter) PMID:22844416; (third instar larval stage, in situ reporter) PMID:22844416; 1 more
- Rab7 (Rab7): (third instar larval stage, in situ reporter) PMID:22844416; (pupal stage P7, in situ reporter) PMID:22844416; 1 more
- Rab8 (Rab8): (pupal stage P7, in situ reporter) PMID:22844416; (pupal stage P6, in situ reporter) PMID:22844416; 1 more
- Rab9 (Rab9): (pupal stage P7, in situ reporter) PMID:22844416; (third instar larval stage, in situ reporter) PMID:22844416; 1 more
- RabX1 (RabX1): (pupal stage P6, in situ reporter) PMID:22844416; (third instar larval stage, in situ reporter) PMID:22844416; 1 more
- RabX6 (RabX6): (pupal stage P7, in situ reporter) PMID:22844416; (third instar larval stage, in situ reporter) PMID:22844416; 1 more

Further genes annotated to more specific terms (129):
- AhcyL1 (Adenosylhomocysteinase like 1)
- alrm (astrocytic leucine-rich repeat molecule)
- aos (argos)
- axo (axotactin)
- bero (belly roll)
- Cad74A (Cadherin 74A)
- CASK (CASK)
- CenB1A (Centaurin beta 1A)
- CG10359 (uncharacterized protein)
- CG11426 (uncharacterized protein)
- CG11902 (uncharacterized protein)
- CG13248 (uncharacterized protein)
- CG15117 (uncharacterized protein)
- CG18417 (uncharacterized protein)
- CG30116 (uncharacterized protein)
- CG31145 (uncharacterized protein)
- CG32354 (uncharacterized protein)
- CG45075 (uncharacterized protein)
- CG4829 (uncharacterized protein)
- CG5149 (uncharacterized protein)
- CG6044 (uncharacterized protein)
- CG6126 (uncharacterized protein)
- CG6225 (uncharacterized protein)
- D (Dichaete)
- dbo (diablo)
- dimm (dimmed)
- DIP-alpha (Dpr-interacting protein alpha)
- DIP-gamma (Dpr-interacting protein gamma)
- Dmtn (Dementin)
- Dr (Drop)
- drl (derailed)
- drpr (draper)
- e (ebony)
- Eaat1 (Excitatory amino acid transporter 1)
- Ect3 (Ectoderm-expressed 3)
- eEF1alpha1 (eukaryotic translation elongation factor 1 alpha 1)
- fabp (fatty acid binding protein)
- Fic (Fic domain-containing protein)
- fkh (fork head)
- ftz (fushi tarazu)
- fz3 (frizzled 3)
- Gabat (gamma-aminobutyric acid transaminase)
- gb (genderblind)
- gcm (glial cells missing)
- gcm2 (gcm2)
- Gdi (GDP dissociation inhibitor)
- GlcAT-P (Glucuronyltransferase P)
- Got1 (Glutamate oxaloacetate transaminase 1)
- Gs2 (Glutamine synthetase 2)
- Gsc (Goosecoid)
- H15 (H15)
- hebe (hebe)
- HGTX (HGTX)
- hid (head involution defective)
- hoe1 (hoepel1)
- Hsp27 (Heat shock protein 27)
- htl (heartless)
- ITP (Ion transport peptide)
- Jhbp1 (Juvenile hormone binding protein 1)
- jus (julius seizure)
- knrl (knirps-like)
- kon (kon-tiki)
- Kr-h1 (Kruppel homolog 1)
- l(1)sc (lethal of scute)
- lama (lamina ancestor)
- loco (locomotion defects)
- Lpin (Lipin)
- mab-21 (mab-21)
- Mes2 (Mesoderm-expressed 2)
- mfas (midline fasciclin)
- MFS14 (Major Facilitator Superfamily Transporter 14)
- MFS3 (Major Facilitator Superfamily Transporter 3)
- mirr (mirror)
- Mmp1 (Matrix metalloproteinase 1)
- Mnt (Mnt)
- moody (moody)
- myo (myoglianin)
- Nagk (N-acetylglucosamine kinase)
- naz (nazgul)
- nebu (nebulosa)
- nemy (no extended memory)
- Nep4 (Neprilysin 4)
- nerfin-1 (nervous fingers 1)
- NetA (Netrin-A)
- NimC4 (Nimrod C4)
- not (non-stop)
- nrv2 (nervana 2)
- Ntan1 (N-terminal amidohydrolase 1)
- nvy (nervy)
- Octbeta1R (Octopamine beta1 receptor)
- Oda (Ornithine decarboxylase antizyme)
- pain (painless)
- pnt (pointed)
- pod1 (pod1 coronin)
- pros (prospero)
- Ptp4E (Protein tyrosine phosphatase 4E)
- Pvf3 (PDGF- and VEGF-related factor 3)
- Rab3 (Rab3)
- rau (rau)
- repo (reversed polarity)
- ringer (ringmaker)
- rumpel (rumpel)
- Ser (Serrate)
- shep (alan shepard)
- shop (shopper)
- sim (single-minded)
- slim (scruin like at the midline)
- slp2 (sloppy paired 2)
- sog (short gastrulation)
- sotv (sister of tout-velu)
- SPARC (Secreted protein, acidic, cysteine-rich)
- speck (speck)
- Stam (Signal transducing adaptor molecule)
- Sulf1 (Sulfated)
- svp (seven up)
- TP53INP (Tumor protein p53 inducible nuclear protein)
- Tsp2A (Tetraspanin 2A)
- Tsp42Ee (Tetraspanin 42Ee)
- Vdup1 (Vitamin D[[3]] up-regulated protein 1)
- Vha55 (Vacuolar H[+]-ATPase 55kD subunit)
- vir-1 (virus-induced RNA 1)
- vkg (viking)
- w (white)
- wrapper (wrapper)
- wry (weary)
- yki (yorkie)
- zfh1 (Zn finger homeodomain 1)
- zfh2 (Zn finger homeodomain 2)
- zyd (zydeco)

Structure: neuropil glial sheath
Glial layer that largely surrounds a region of synaptic neuropil in the central nervous system (Younossi-Hartenstein et al., 2003). It is mainly formed by synaptic neuropil ensheathing glia, but these cells also frequently branch into neuropil domains and the layer also contains nuclei of reticular glia (Kremer et al., 2017).
Identifier: FBbt:00007117
Synonyms: glial boundary; glial septum
Parent terms: is a portion of tissue; part of central nervous system
Child terms with annotated genes: larval neuropil glial sheath (109); adult neuropil glial sheath (47)
